# Epithelial cells, Esophagus

Organism: Homo sapiens
Source: singleCellBase
Tissue: Esophagus

Markers, PMID 31892341 (1):
- XK (X-linked Kx blood group antigen, Kell and VPS13A binding protein)

Papers: scRNA-seq assessment of the Human lung, spleen, and esophagus tissue stability after cold preservation
